Organism: Homo sapiens
Source: miEAA, miRTarBase mature

microRNAs (23):
hsa-miR-455-3p, hsa-miR-1247-3p, hsa-miR-4731-5p, hsa-miR-619-5p, hsa-miR-4468, hsa-miR-4800-3p, hsa-miR-4698, hsa-miR-1281, hsa-miR-5589-5p, hsa-miR-6778-3p, hsa-miR-1228-3p, hsa-miR-4756-3p, hsa-miR-6506-5p, hsa-miR-7151-3p, hsa-miR-6516-5p, hsa-miR-6504-3p, hsa-miR-25-5p, hsa-miR-552-3p, hsa-miR-150-5p, hsa-miR-4327, hsa-miR-6499-3p, hsa-miR-186-3p, hsa-miR-5089-5p

microRNA set: PLAA
